Organism: Gallus gallus
Source: Gene Ontology annotations
Aspect: biological process
Evidence codes: IEA electronic annotation

Genes annotated directly (1):
- NRG1 (neuregulin 1): involved in, IEA

Further genes annotated to more specific terms (7):
A0A8V0ZUU8, ERBB2, ERBB3, MAP2K1, MAPK3, MYOC, RAF1

GO term: ERBB3 signaling pathway
The series of molecular signals initiated by binding of a ligand to the tyrosine kinase receptor ERBB3 on the surface of a cell, and ending with the regulation of a downstream cellular process, e.g. transcription. ERBB3 receptors have impaired kinase activity and rely on the kinase activity of the heterodimer partner for activation and signal transmission.
Identifier: GO:0038129
Synonyms: ERBB3 signalling pathway; HER3 signaling pathway; receptor tyrosine-protein kinase erbB-3 signaling pathway
Parent terms: is a ERBB signaling pathway
Child terms with annotated genes: ERBB2-ERBB3 signaling pathway (8)
